# PIK3CD (phosphatidylinositol-4,5-bisphosphate 3-kinase catalytic subunit delta)

Organism: Homo sapiens
Source: KEA3, prePPI library
Content: binding partners predicted by PrePPI

Interacting proteins (216):
ABCD1, ABCG1, ABI3, ACAA1, ACACB, ACAP1, ACOX1, ACOX2, ACOX3, ACSL1, ACSL5, ADCY7, ADNP, ADORA1, AGK, AGPAT3, AGT, AKT1, AKT2, AKT3, ALG12, APOBR, APOE, ARHGAP4, ARHGAP45,
ASCC2, ATR, B4GALNT1, BTK, CA8, CAB39, CAB39L, CALCA, CBL, CBLB, CCKAR, CCKBR, CD37, CD81, CDC34, CHRM1, CHRM2, CHRM5, CNR1, CRK, CRKL, CSK, CXCR2, DGKD, DGKE,
DGKQ, DRD2, DVL2, EDN3, ERAS, ESR1, F2RL3, FERMT3, FGR, FYB1, GAB2, GALR2, GIT2, GNB1, GPAA1, GPLD1, GPR139, GRB2, GRK2, GRK3, GRM5, GSK3A, GSN, HADHA, HCK,
HCLS1, HCRTR2, HMGB2, HOMER1, HRAS, HRH1, HSD17B4, HTR1F, HTR2B, IGF1R, IL3, IL4, INPP5E, IP6K1, IP6K2, IP6K3, IRS1, IRS2, ITGB2, ITK, JAK3, KITLG, KRAS, LCK, LHCGR,
LIPE, LPCAT1, LPCAT4, LTB4R, LYN, MAP4K2, MBOAT7, MCRIP2, MSN, MTOR, NCF4, NCK1, NDC80, NMUR1, NR1H2, NRAS, OASL, P2RY6, PCNA, PCYT2, PDE7A, PEX5, PI4K2A, PI4KA, PI4KAP1,
PI4KAP2, PI4KB, PIGB, PIGG, PIGM, PIGN, PIGQ, PIGS, PIGT, PIGV, PIGZ, PIK3C2A, PIK3C2B, PIK3C2G, PIK3C3, PIK3CA, PIK3CB, PIK3CD, PIK3CG, PIK3R1, PIK3R2, PIK3R3, PIKFYVE, PIP4K2A, PIP4K2B,
PIP5K1A, PIP5K1C, PIP5KL1, PITPNM3, PLAUR, PLCB1, PLCB2, PLCE1, PLCG1, PLCG2, PLCH2, PLEK, PLPPR4, PNPLA2, PNPLA6, PPARA, PPARD, PRKAA1, PRKAG2, PRKCD, PRKCE, PRKCH, PRKCQ, PTAFR, PTEN,
PTK2B, PTPN11, RAC2, RALY, RASSF2, RPS6KB1, SASH3, SH2D3C, SLA2, SMAD2, SMAD3, SMG1, SOAT1, SOAT2, SPAG5, SQSTM1, SSTR1, SSTR3, STAT1, STK11, STRADA, SYK, SYNJ2, TACR1, TAGLN,
TGM2, TLN1, TNIP1, TNPO2, TOP2A, TRIM28, UBC, UBE2B, UBE2C, UBTD1, USP5, VAV1, YWHAB, YWHAG, YWHAH, ZAP70
